Set: MP_SMALL_LIVER
Species: Mus musculus
Database: MSigDB 2026.2.Mm, Mammalian Phenotype Ontology
Description: reduced size of the liver
Exact source: MP:0000601

Members (321):
Casp8, Oprl1, Dhfr, Epha3, Id3, Gnmt, Kcnq1ot1, Arih2, Stard10, Bmp5, Bag3, Cln8, Mettl6, Zfp236, 2610008E11Rik, Pnlip, Ncoa3, Cdh11, Phkg1, Tgfbr2, Sema6c, Efemp1, Arhgef2, Ikbkb, Klf1,
Raf1, Hgf, Ube2g1, Hemgn, Trp53, Jund, Eif3m, Kiss1r, Hoxa4, Ttc7, Pkdcc, Bsg, Ubqln4, Hif1an, Snx27, Ccdc134, Cbfb, Arhgap1, Adamts3, Il9r, Arid3a, Ccdc92, Brat1, Tbx3, Thra,
Glmp, Saa3, Tnip1, Ythdf3, Spen, Acsl5, Pla2g1b, Eif4b, Agt, Zrsr2, Kcnn4, Fli1, Sh3pxd2a, Sox17, Sbf1, Wwox, Mapk8ip1, Mbd5, Cdk13, Mstn, Arb2a, Dnajb9, Duox2, Dedd, Kitl,
Sp3, Cdh5, Brd1, Gpc1, Fah, Bcar1, Nfe2l1, Gh, Ccdc3, Bst2, Tnn, Negr1, Kdm1a, Dyrk1a, Pdgfb, Lrrc8c, Pde5a, Tmem107, Fabp6, Jup, Eif2ak4, Sertad2, Sugp1, Snord50b, Stard4,
Tox, Nono, Cacna1c, Lncenc1, Zfpm2, Ghr, Rnaseh2b, Pou2f1, Zfpm1, Zbtb22, Met, Lsr, Tsc2, Macroh2a2, Mycn, Mbtd1, Slc25a24, Atr, Jarid2, Ikzf1, Rcan2, Parp2, Rigi, Ccng1, Ncoa6,
Rpl5, Jak2, Dicer1, Pdcd7, Asic3, Ffar3, Dnmt3b, Prex1, Rb1, Gper1, Ccdc198, Shank1, Pdlim7, Gata1, Ybx1, Pax6, Gal3st1, Maf, Rxra, Ptn, Wt1, Plxna4, Abhd6, Nfe2l2, Snap25,
Tmem263, Pogz, Mapk6, Adgrl4, Ssr1, Pbx1, Sinhcaf, Sra1, Grik5, C1qtnf2, Ilrun, Ccdc124, Bcs1l, Rbm10, Lhcgr, Taar8b, Runx2, Msi2, Nf1, Mapk14, Fgd5, Tnfaip8l1, Malrd1, Tkt, Fubp1,
Notch3, Mdk, Eif6, Xpa, Pign, Gcgr, Nodal, Reg3b, Zfp521, Rps27l, Eloa, Adar, Sgms1, Lhx2, Fmo5, Trim61, Creld2, Rgl1, Mocos, Hectd3, Snord50a, Ada, Tsc1, Rela, Fbxl3,
Cxcr2, Sptbn1, Fgf13, Anks6, Or12d17, Meis2, Nfic, Drd2, Bag1, Mdm2, Nup210, Cacna1i, Il9, Etv6, Kmt2a, Socs3, Atp6ap2, Akap13, Nthl1, Psap, Pbrm1, Cnot3, Rbbp4, Snhg14, Grb14,
Ahr, Siah1a, Hlx, Muc5b, Eif3e, Pof1b, Myb, Chst14, Atp11a, Ecsit, Pank1, Zfc3h1, Tmod3, C1qtnf7, Xirp2, Cxcl14, Aip, Fbxo38, Plaat1, Tacc3, Ciapin1, Rdh10, Hcfc2, Padi4, Arf6,
Kras, Wbp11, Meis3, Ercc5, Cdk5rap3, Cnot6l, Adrb2, Epo, Thoc2, Tcea1, Pfkm, Ern1, Xbp1, Dusp1, Dnase1l3, Ccbe1, Meis1, Glb1, Gm16364, Adh6a, Btbd2, G0s2, Ddrgk1, Hacd3, Fabp5,
Gab1, Wipi1, Dagla, Mthfd2, Il17a, Prl, Tmem248, Chsy1, Fabp2, Cthrc1, Barx1, Kif9, Mta1, Greb1l, Sik3, Cysltr2, Ptpn11, Slc20a1, Mtap, Tph2, Mgat3, Pik3c2g, Kl, Sowaha, Lig1,
Senp1, Hmgb1, Ncor1, Selenbp1, Ufl1, Ing5, Sox21, Bmpr1b, Kat6a, Zbtb16, Prox1, Lgr4, Dennd1a, Garem1, Slc39a14, Il17ra, Epor, Taar8c, Chchd2, Ces1d, Crbn
